Phenotype: decreased dendritic epidermal T cell number
Species: Mus musculus
Database: Mouse Genome Informatics, Mammalian Phenotype annotations of single-gene genotypes
Description: reduction in the number of T cells with dendritic appearance residing in the skin epidermis, usually expressing a canonical gamma-delta T cell receptor and is involved in the regulation of wound healing
Identifier: MP:0013410
Parent terms: is a decreased gamma-delta T cell number; is a abnormal dendritic epidermal T cell number

Genes whose perturbation gives this phenotype (3):
- Mkrn2 (makorin, ring finger protein, 2): Mkrn2<tm1b(KOMP)Wtsi>/Mkrn2<tm1b(KOMP)Wtsi>
- Zdhhc2 (zinc finger, DHHC domain containing 2): Zdhhc2<em1Eko>/Zdhhc2<em1Eko> PMID:33488612
- Skint2 (selection and upkeep of intraepithelial T cells 2): Skint2<em2Htaka>/Skint2<em2Htaka> PMID:32724083
